Apomys datae: curated Gene Ontology annotations
Source: UniProt-GOA
Evidence codes: ISS sequence or structural similarity

mitochondrial inner membrane (cellular component, GO:0005743)
- MT-CYB (Cytochrome b): located in, ISS
